Gene list: Human papillomavirus type 25 early protein (gene: E1)
Species: Homo sapiens
Database: Enrichr library Virus-Host PPI P-HIPSTer 2020
Set type: human proteins that interact, or are predicted to interact, with a virus or viral protein
Resource: http://phipster.org/

Genes (30):
- VCAM1 (vascular cell adhesion molecule 1)
- YWHAG (tyrosine 3-monooxygenase/tryptophan 5-monooxygenase activation protein gamma)
- RB1 (RB transcriptional corepressor 1)
- TAP2 (transporter 2, ATP binding cassette subfamily B member)
- NPM1 (nucleophosmin 1)
- MDM2 (MDM2 proto-oncogene)
- TERF2 (telomeric repeat binding factor 2)
- BRCA1 (BRCA1 DNA repair associated)
- SIRT1 (sirtuin 1)
- YWHAB (tyrosine 3-monooxygenase/tryptophan 5-monooxygenase activation protein beta)
- TK1 (thymidine kinase 1)
- RBL1 (RB transcriptional corepressor like 1)
- VCP (valosin containing protein)
- SFN (stratifin)
- ESR1 (estrogen receptor 1)
- TARS1 (threonyl-tRNA synthetase 1)
- YWHAE (tyrosine 3-monooxygenase/tryptophan 5-monooxygenase activation protein epsilon)
- RBL2 (RB transcriptional corepressor like 2)
- SRC (SRC proto-oncogene, non-receptor tyrosine kinase)
- APP (amyloid beta precursor protein)
- ELAVL1 (ELAV like RNA binding protein 1)
- YWHAZ (tyrosine 3-monooxygenase/tryptophan 5-monooxygenase activation protein zeta)
- TRIM28 (tripartite motif containing 28)
- GRB2 (growth factor receptor bound protein 2)
- TERF1 (telomeric repeat binding factor 1)
- YWHAQ (tyrosine 3-monooxygenase/tryptophan 5-monooxygenase activation protein theta)
- ATM (ATM serine/threonine kinase)
- STAT1 (signal transducer and activator of transcription 1)
- STAT3 (signal transducer and activator of transcription 3)
- YWHAH (tyrosine 3-monooxygenase/tryptophan 5-monooxygenase activation protein eta)
